positive regulation of t-circle formation
Mus musculus, Gene Ontology annotations

Any process that activates or increases the frequency, rate or extent of t-circle formation.

Identifier: GO:1904431
Synonyms: positive regulation of telomeric circle formation; up regulation of t-circle formation; up regulation of telomeric circle formation; up-regulation of t-circle formation; up-regulation of telomeric circle formation; upregulation of t-circle formation
Parent terms: is a positive regulation of telomere maintenance; is a positive regulation of cellular component biogenesis; is a regulation of t-circle formation
Regulates: positively regulates t-circle formation
Aspect: biological process
Evidence codes: IMP mutant phenotype

Genes annotated directly (3):
- Slx4 (SLX4 structure-specific endonuclease subunit): involved in, IMP (happens during cell cycle) PMID:22579284
- Slx1b (structure-specific endonuclease subunit SLX1B): involved in, IMP (happens during cell cycle) PMID:22579284
- Ercc1 (excision repair cross-complementing rodent repair deficiency, complementation group 1): involved in, IMP (happens during cell cycle) PMID:22579284
